Organism: Homo sapiens
Source: Rat Genome Database disease ontology annotations
Evidence codes: IAGP association of genotype and phenotype

Genes annotated directly (1):
- PANX1 (pannexin 1): IAGP from ClinVar; IAGP from OMIM; IAGP from ClinVar PMID:25741868

Disease: oocyte/zygote/embryo maturation arrest 7
An oocyte/zygote/embryo maturation arrest that is characterized by infertility due to oocyte death, which may occur before or after fertilization and that has material basis in heterozygous mutation in the PANX1 gene on chromosome 11q21.
Identifier: DOID:0061309
Synonyms: oocyte maturation defect 7; OOMD7; OZEMA7; PANX1-related condition
Parent terms: is a autosomal dominant disease; is a oocyte/zygote/embryo maturation arrest; is a Female Infertility
